# extraction of mislocalized protein from mitochondrial outer membrane

Organism: Mus musculus
Source: Gene Ontology annotations
Aspect: biological process
Evidence codes: IBA biological aspect of ancestor; IEA electronic annotation; ISO sequence orthology; ISS sequence or structural similarity

The removal of a mislocalized protein from the mitochondrial outer membrane.

Genes annotated directly (1):
- Atad1 (ATPase family, AAA domain containing 1): involved in, ISS; IBA; IEA; ISO

Identifier: GO:0140570
Synonyms: extraction of mislocalized protein from outer mitochondrion membrane
Parent terms: is a extraction of mislocalized protein from membrane
